GO term: intra-Golgi vesicle-mediated transport
Species: Saccharomyces cerevisiae S288C
Database: Gene Ontology annotations
Description: The directed movement of substances within the Golgi, mediated by small transport vesicles. These either fuse with the cis-Golgi or with each other to form the membrane stacks known as the cis-Golgi reticulum (network).
Identifier: GO:0006891
Synonyms: intra-Golgi transport
Parent terms: is a Golgi vesicle transport
Child terms with annotated genes: retrograde transport, vesicle recycling within Golgi (11); inter-Golgi cisterna vesicle-mediated transport (2)
Aspect: biological process
Evidence codes: IBA biological aspect of ancestor; IEA electronic annotation; IGI genetic interaction; IMP mutant phenotype; IPI physical interaction; NAS non-traceable author statement

Genes annotated directly (28):
- AGE1 (GTPase-activating protein AGE1): involved in, IGI with ARF1 PMID:9677411
- AGE2 (GTPase-activating protein AGE2): involved in, IGI with ARF1 PMID:9677411; IBA
- BET3 (TRAPP complex core subunit BET3): involved in, IMP PMID:11239471; NAS PMID:16314430; IBA
- BET5 (TRAPP subunit BET5): involved in, NAS PMID:16314430
- COG1 (Golgi transport complex subunit COG1): involved in, IMP PMID:11703943
- COG2 (Golgi transport complex subunit COG2): involved in, IMP PMID:11703943
- COG3 (Golgi transport complex subunit COG3): involved in, IMP PMID:11703943
- COG4 (Golgi transport complex subunit COG4): involved in, IMP PMID:11703943
- COG5 (Golgi transport complex subunit COG5): involved in, IMP PMID:11703943; IEA; IBA
- COG6 (Golgi transport complex subunit COG6): involved in, IMP PMID:11703943; IEA
- COG7 (Golgi transport complex subunit COG7): involved in, IMP PMID:11703943
- COG8 (Golgi transport complex subunit COG8): involved in, IMP PMID:11703943
- COY1 (CCAAT displacement transcription factor COY1): involved in, IEA
- GEA1 (Arf family guanine nucleotide exchange factor GEA1): involved in, IMP PMID:11493664; IEA
- GEA2 (Arf family guanine nucleotide exchange factor GEA2): involved in, IMP PMID:11493664; IEA
- SEC7 (Arf family guanine nucleotide exchange factor SEC7): involved in, IMP PMID:3042778; IBA
- SED5 (t-SNARE syntaxin): involved in, IMP PMID:7596416
- SFT1 (Sft1p): involved in, IMP PMID:10591633; IMP PMID:7596416; IBA
- TCA17 (Tca17p): involved in, NAS PMID:16314430
- TRS120 (TRAPPII-specific subunit TRS120): involved in, IMP PMID:11239471; NAS PMID:16314430; IBA
- TRS130 (transport protein particle complex II subunit TRS130): involved in, IMP PMID:11239471; IMP PMID:16314430; NAS PMID:16314430; IBA
- TRS20 (TRAPP subunit TRS20): involved in, NAS PMID:16314430
- TRS23 (TRAPP subunit TRS23): involved in, NAS PMID:16314430
- TRS31 (TRAPP subunit TRS31): involved in, NAS PMID:16314430
- TRS33 (Trs33p): involved in, NAS PMID:16314430
- TRS65 (Trs65p): involved in, NAS PMID:16314430; IGI with TRS120 PMID:17475775; IGI with TRS130 PMID:17475775; IPI with TRS120 PMID:17475775; 3 more
- VTI1 (v-SNARE protein VTI1): involved in, IMP PMID:9398683; IBA
- YKT6 (palmitoyltransferase YKT6): involved in, IMP PMID:10591633; IBA

Genes annotated directly: involved in, IBA (4):
RET3, SEC18, SEC26, YPT6

Complexes and other annotated entities (1):
- TRAPP II complex: involved in, NAS PMID:16314430

Further genes annotated to more specific terms (3):
ERD1, DOP1, GOS1
